Disease: synovitis
Species: Rattus norvegicus
Database: Alliance of Genome Resources disease annotations
Description: A connective tissue disease that results in inflammation located in synovial membrane that lines a synovial joint which causes pain and swelling.
Identifier: DOID:2703
Synonyms: synovial hypertrophies; Synovial Hypertrophy; Synovial Thickening; synovitides
Parent terms: is a arthropathy; is a connective tissue disease
Child terms with annotated genes: Blau syndrome (1); camptodactyly-arthropathy-coxa vara-pericarditis syndrome (1)
Evidence codes: IEA electronic annotation

Associated genes (11):
- H2-m10.6l (histocompatibility 2, M region locus 10.6 like): implicated via orthology, IEA based on HLA-B (Hsa)
- RT1-A1 (RT1 class Ia, locus A1): implicated via orthology, IEA based on HLA-B (Hsa)
- RT1-A2 (RT1 class Ia, locus A2): implicated via orthology, IEA based on HLA-B (Hsa)
- RT1-CE1 (RT1 class I, locus1): implicated via orthology, IEA based on HLA-B (Hsa)
- RT1-CE11 (RT1 class I, locus CE11): implicated via orthology, IEA based on HLA-B (Hsa)
- RT1-CE14 (RT1 class I, locus CE14): implicated via orthology, IEA based on HLA-B (Hsa)
- RT1-CE16 (RT1 class I, locus CE16): implicated via orthology, IEA based on HLA-B (Hsa)
- RT1-CE2 (RT1 class I, locus CE2): implicated via orthology, IEA based on HLA-B (Hsa)
- RT1-M10-ps4 (RT1 class I, locus M10, pseudogene 4): implicated via orthology, IEA based on HLA-B (Hsa)
- RT1-M2 (RT1 class Ib, locus M2): implicated via orthology, IEA based on HLA-B (Hsa)
- RT1-S3 (RT1 class Ib, locus S3): implicated via orthology, IEA based on HLA-B (Hsa)

Further genes annotated to more specific terms (2):
- Nod2 (nucleotide-binding oligomerization domain containing 2)
- Prg4 (proteoglycan 4)
